# Pyridoxal phosphate-dependent decarboxylase

Organism: Homo sapiens
Source: Harmonizome dataset InterPro Predicted Protein Domain Annotations
Set type: protein domain
Association: protein-protein domain associations by sequence similarity to domain signatures
Measurement: association by computational motif search

Genes (8):
CSAD, DDC, GAD1, GAD2, GADL1, HDC, LOC102724985, SGPL1

Link: https://www.ebi.ac.uk/interpro/entry/IPR002129
